Organism: Sus scrofa
Source: Gene Ontology annotations
Aspect: biological process
Evidence codes: IEA electronic annotation

Genes annotated directly (1):
- CNTD1 (cyclin N-terminal domain containing 1): involved in, IEA

Further genes annotated to more specific terms (31):
AURKA, CDC20, CDC25A, CDC25C, CDK2, CHFR, DMRT1, FBXO5, GPR3, HORMAD1, HORMAD2, MAPK15, MASTL, MEIOC, MOS, NANOS2, NPR2, PDIK1L, PKMYT1, PRKACA, PRKAR2A, PSMA8, RAD1, RAD51AP1, RGS22,
SIRT2, STK35, STRA8, TRIP13, WEE2, ZNF605

GO term: regulation of meiotic cell cycle
Any process that modulates the rate or extent of progression through the meiotic cell cycle.
Identifier: GO:0051445
Synonyms: meiotic cell cycle modulation; meiotic cell cycle regulation; modulation of meiotic cell cycle progression; regulation of meiotic cell cycle progression; regulation of progression through meiotic cell cycle
Parent terms: is a regulation of cell cycle; is a regulation of reproductive process
Regulates: regulates meiotic cell cycle
Child terms with annotated genes: regulation of meiotic nuclear division (16); positive regulation of meiotic cell cycle (14); negative regulation of meiotic cell cycle (16)
